microRNA set: UAAGACU
Species: Sus scrofa
Database: miEAA, miRBase Seed family mature

microRNAs (1):
- ssc-miR-499-5p
